# exercise-induced bronchoconstriction

Organism: Danio rerio
Source: Alliance of Genome Resources disease annotations
Evidence codes: IEA electronic annotation

An intrinsic asthma that is characterized by narrowing of the airways during or shortly after exercise.

Associated genes (9):
- alox5a (arachidonate 5-lipoxygenase a): implicated via orthology, IEA based on ALOX5 (Hsa)
- alox5b.1 (arachidonate 5-lipoxygenase b, tandem duplicate 1): implicated via orthology, IEA based on ALOX5 (Hsa)
- alox5b.2 (arachidonate 5-lipoxygenase b, tandem duplicate 2): implicated via orthology, IEA based on ALOX5 (Hsa)
- alox5b.3 (arachidonate 5-lipoxygenase b, tandem duplicate 3): implicated via orthology, IEA based on ALOX5 (Hsa)
- ccl35.1 (chemokine (C-C motif) ligand 35, duplicate 1): marker via orthology, IEA based on CCL5 (Hsa)
- ccl35.2 (chemokine (C-C motif) ligand 35, duplicate 2): marker via orthology, IEA based on CCL5 (Hsa)
- ltc4s (leukotriene C4 synthase): implicated via orthology, IEA based on LTC4S (Hsa)
- tacr1a (tachykinin receptor 1a): implicated via orthology, IEA based on TACR1 (Hsa)
- tacr1b (tachykinin receptor 1b): implicated via orthology, IEA based on TACR1 (Hsa)

Identifier: DOID:0080821
Synonyms: Exercise-Induced Asthma; exercise-induced asthmas; Exercise Induced Bronchospasm; exercise-induced bronchospasms
Parent terms: is a intrinsic asthma
